Subclinical hypothyroidism
Homo sapiens, DisGeNET, all sources

UMLS: C0271790
Class: Disease or Syndrome

Score 0.3 or more (1):
- TSHR (thyroid stimulating hormone receptor)

Score 0.1 to 0.3 (1):
TPO

Score below 0.1, mostly text-mined (38):
- TG (thyroglobulin)
- HT (Hashimoto thyroiditis)
- TRH (thyrotropin releasing hormone)
- PDE8B (phosphodiesterase 8B)
- GNAS (GNAS complex locus)
- TNF (tumor necrosis factor)
- ANPEP (alanyl aminopeptidase, membrane)
- APOA1 (apolipoprotein A1)
- BMP4 (bone morphogenetic protein 4)
- CRP (C-reactive protein)
- DMD (dystrophin)
- IFNA1 (interferon alpha 1)
- IFNA13 (interferon alpha 13)
- LIF (LIF interleukin 6 family cytokine)
- LPA (lipoprotein(a))
- LRPAP1 (LDL receptor related protein associated protein 1)
- NUCB2 (nucleobindin 2)
- SERPINE1 (serpin family E member 1)
- ATP8B1 (ATPase phospholipid transporting 8B1)
- PRL (prolactin)
- RARRES2 (retinoic acid receptor responder 2)
- RBP4 (retinol binding protein 4)
- RYR2 (ryanodine receptor 2)
- SLC2A4 (solute carrier family 2 member 4)
- SLC12A3 (solute carrier family 12 member 3)
- BEST1 (bestrophin 1)
- XBP1 (X-box binding protein 1)
- XBP1P1 (X-box binding protein 1 pseudogene 1)
- PAX8 (paired box 8)
- FGF23 (fibroblast growth factor 23)
- ABCB11 (ATP binding cassette subfamily B member 11)
- GDF15 (growth differentiation factor 15)
- ANGPTL3 (angiopoietin like 3)
- DUOX2 (dual oxidase 2)
- MIR146A (microRNA 146a)
- MIR21 (microRNA 21)
- MIR486-1 (microRNA 486-1)
- MIR940 (microRNA 940)
